Organism: Rattus norvegicus
Source: Rat Genome Database disease ontology annotations
Evidence codes: ISO sequence orthology

Genes annotated directly (12):
- Myd88 (MYD88, innate immune signal transduction adaptor): ameliorates, ISO PMID:33177648
- Pold1 (DNA polymerase delta 1, catalytic subunit): ISO from OMIM; ISO from ClinVar PMID:10074927
- Mutyh (mutY DNA glycosylase): ISO from ClinVar PMID:15366000
- Brca2 (BRCA2, DNA repair associated): ISO from ClinVar PMID:12920083; ISO from ClinVar PMID:17100994
- Exoc4 (exocyst complex component 4): ISO from ClinVar PMID:25741868
- Pole (DNA polymerase epsilon, catalytic subunit): ISO from ClinVar PMID:23230001
- C8h11orf65 (similar to human chromosome 11 open reading frame 65): ISO from ClinVar PMID:17968022; ISO from ClinVar PMID:25741868
- Atm (ATM serine/threonine kinase): ISO from ClinVar PMID:11443540
- Npat (nuclear protein, co-activator of histone transcription): ISO from ClinVar PMID:25741868
- Chek2 (checkpoint kinase 2): ISO from ClinVar PMID:22006311
- Bmpr1a (bone morphogenetic protein receptor type 1A): ISO from ClinVar PMID:25741868
- Rps20 (ribosomal protein S20): ISO from ClinVar PMID:25741868

Disease: Colorectal Cancer 10
Identifier: DOID:9009054
Synonyms: CRCS10; FAMILIAL COLORECTAL CANCER TYPE X; POLD1-related polyposis and colorectal cancer syndrome
Parent terms: is a colorectal cancer
